MYNN (myoneurin)
Homo sapiens, ChEA3 tissue library, muscle

Content: genes co-expressed with the factor in samples of this tissue

Co-expressed genes (300):
ARL14EP, LYPLAL1, FAM204A, LAMTOR3, CGRRF1, MED21, KLHL28, KBTBD3, ANAPC10, MED7, NSMCE2, TRAPPC13, SRFBP1, THAP5, CRBN, RWDD1, COPS2, THAP1, MRPL50, ZFAND1, MRPL39, HIKESHI, CRIPT, AK6, GLRX2,
THUMPD2, TRMT11, CWF19L2, RPF2, LRIF1, MRPS18C, GTPBP8, MCEE, ADPRM, CNIH4, NSL1, CCDC126, UFL1, AIMP1, CCDC59, ELP4, CCDC174, ZNF461, RWDD3, RSL24D1, MTIF3, RNF13, PEX3, COMMD10, SELENOK,
HELQ, UBE2V2, EMC2, UBE2W, ZCCHC10, ZNF271P, TATDN3, RBM34, SREK1IP1, TRAPPC2B, ASF1A, RFC1, PRIMPOL, ZCWPW2, LSM3, LSM5, METTL5, PTS, ENY2, CWC22, RIOK2, TFB1M, COMMD3, PSMC6, BNIP1,
RBIS, SIRAL1, OSGEPL1, CDKL3, ARMC1, TFB2M, PFDN4, TMEM126A, IAH1, ACOT13, TSLIG2, SLIRP, CDC40, VPS29, RPS13, EAPP, NGDN, ATG5, PTRH2, ZCCHC7, PAK1IP1, RPS15A, NRBF2, THYN1, LSM8,
DUSP11, SCFD1, IER3IP1, IFNGR1, RPS14, DNAJC15, BTF3L4P2, BPGM, RPS23, PPIL3, EXOSC1, RPL34, MRPS17, IFTAP, LZIC, RPS27P23, ZNF277, PPIL4, TPRKB, ZCRB1, METTL18, STX8, FRG1, FGFR1OP2, IMMP1L,
ODR4, CDADC1, RP11-378J18.6, HACL1, OSER1, NACA3P, TSNAX, RP11-572P18.1, DNAJC19, RP11-302B13.1, RPL18AP3, CTC-209L16.1, EIF2A, LIPT1, RPL6P27, FAM133DP, ZNF420, RPL3P4, TRMT10C, RPL21P10, CTD-3236F5.1, PHAX, DCUN1D1, NDUFAF4, MRPS10,
GTF2H5, RP11-496H15.2, RPL36AP40, CTD-3193K9.1, RP4-612B18.1, RPL35AP33, RP11-318K12.3, RP11-389O22.4, RP11-8L18.2, RP11-289K10.1, EEF1E1, RPL21P131, FAM114A2, RPL34P31, RP11-244J10.1, CTD-2287O16.1, GIN1, AC006445.7, AC093142.2, GGPS1, RP11-466F5.3, RPL34P1, RP11-25I15.1, RP11-346C16.4, RP11-330L19.2,
MRPS22, XPA, SUB1, UTP23, RP11-214O14.1, SRP19, NDUFAF2, RP11-405L18.4, PDCD10, SS18L2, PNPLA8, RPL12P15, RP11-77G22.2, RP11-112J1.1, RPL18AP16, PSMC1P5, KGD4, CFAP36, TOMM5, RP11-624L12.1, DCTN6, RPL17P2, DPY30, PIBF1, RP11-267J23.1,
RP3-406A7.3, RPL23AP38, RPL34P34, RPL31P7, CTB-1048E9.7, RP1-181J22.1, RP11-247I13.3, AC005480.1, RPL17P51, RP11-296O14.1, FASTKD2, RPL21P126, TECRP1, EAF2, SUMO4, RP11-692N5.2, RPL26P19, RP1-102E24.1, RP11-471B18.1, RP11-203F10.6, AC096649.1, RPL34P27, COIL, MMADHC, RPLP1P11,
RP11-570G20.1, FTLP2, WASHC3, CEBPZ, RP11-235D19.2, LACTB2, ERCC8, RP11-452N17.1, RP11-85G20.2, TMEM60, CIRSR, RP11-118F2.2, CTC-232P5.4, NOP10, RP1-228H13.1, AL592183.1, AC009414.1, ABRAXAS2, RP11-555K12.1, RP11-216N21.2, TANK, RP1-182O16.1, RPL21P7, TMEM14B, FSAF1,
RPL34P6, RPL7P24, ITGAE, AC002075.4, RPL21P18, RP11-34P1.2, RPL12P17, PIGC, IFT46, RPS12P26, SDHAF2, MNAT1, RPS18P12, AC006386.1, AC012005.1, RPL34P18, RPL7P58, RPS18P13, CTD-3035D6.1, SFR1, ZNG1B, CTB-55P19.1, RPS4XP4, CWC27, RP11-383G10.3,
ACP1, RPS19P3, FRG1JP, PIERCE2, RP11-30K9.1, RPL21P33, RPL21P122, ZCCHC17, DNAJC19P9, RPL9P2, POLR2K, YAE1, AP000797.1, NUP54, RP11-57C19.2, TEX30, RPL3P8, RP11-325E5.4, MPHOSPH10, MRPL21, RP11-151F5.2, RPL17P22, RP3-476K8.4, METTL2A, AC092155.1
